Gene list: PMC3046820-supp Db10-1270 DB101270SupplementaryData2.xls-Table 3S EA Muscle IR Vs IS-Unnamed 1 INSR
Species: Homo sapiens
Database: Enrichr library Rummagene kinases
Study: PMC3046820
Set type: gene sets mined from supplementary tables of open-access papers
Resource: https://rummagene.com/

Genes (22):
GTF2I, MAB21L2, MRPS6, SERPINA5, SORCS1, POM121B, CCDC69, POM121, HYAL4, CD1D, H3C15, H2AC8, LYPD1, H2AC4, GPD1, POM121C, PPARGC1A, CTXN3, SNX18, CREB3L3, H3C13, H3C14
